IRF3 (interferon regulatory factor 3)
Homo sapiens, ChEA3 tissue library, circulatory

Content: genes co-expressed with the factor in samples of this tissue

Co-expressed genes (300):
SLC25A39, TMUB1, PAXX, FAM174C, CD320, MRPL12, ACD, POLR2E, RALY, ADISSP, RBM42, DGCR6L, CCDC124, CCDC22, ATP5F1D, AURKAIP1, C1orf159, MRPS34, BBLN, INTS11, HRAS, SAC3D1, RNF126, SLC25A10, ZDHHC12,
MRPL38, CNTROB, DCXR, RASSF7, RPUSD3, INO80E, ADRM1, LRFN4, BRAT1, TELO2, PPP1R16A, SSNA1, PTGES2, FO538757.1, MRPL4, ATP6V0E2, WASH7P, MRPL28, NDUFB11, RHOT2, HSPBP1, PIN1, RPL8, SLC2A4RG, BSG,
WRAP73, NDUFS8, FBXL6, SLC66A2, DNTTIP1, TUBG1, CENPT, ARF5, DNAAF3, NELFB, DEF8, NUBP2, PMVK, PAQR6, PPFIA3, EIF6, CPSF4, DUS1L, MYG1, COMTD1, SH3GLB2, ADCK5, BCL2L12, ADAT3, NSMF,
MIIP, USF2, GNB2, GPS1, MLST8, RNF220, NAA80, PUSL1, UCK1, TEDC2, HMG20B, PFN1, FPGS, TMEM160, APRT, MCAT, MRPS2, GPX4, COQ4, STK11IP, TRABD, POLD2, TSEN34, PPM1J, KPTN,
CDK16, ENDOG, ATG4B, SDHAF1, CEP131, NDUFV1, THAP4, PRR36, ERI3, RHOV, PUF60, GRK6, CDK5, KLHL17, WRAP53, CSNK1G2, DOHH, WASH3P, EMC9, SPOUT1, REEP4, CXXC1, CHMP1A, SNRNP70, PPCDC,
TMEM191B, FAAP20, KATNB1, SPR, CNIH2, KRT15, GAS2L1, CCHCR1, UBE2S, AAMP, ARHGAP33, DMAP1, MBLAC1, MRPL41, SH2B2, NAA10, TOMM40, TSEN54, ZMYND19, TIMM17B, NABP2, UQCRC1, F12, SARS2, PAM16,
GFUS, BOP1, BCL7C, FAM229A, ECE2, QTRT1, SLC39A3, SNF8, YDJC, RPUSD1, SLC75A1, CCNE1, ZGPAT, ERCC1, OTUB1, PMPCA, DECR2, MYEOV, PYCR3, SLC35H1, CNPPD1, PAQR4, SLC66A1, BRMS1, FOXRED1,
C8orf82, PAFAH1B3, NCAPH2, SLC4A2, HSD17B10, GSS, GLI4, UCKL1, UBALD1, NSFL1C, LAGE3, HCN3, LRFN1, SPEF1, ARMC7, FAM50A, UBAC1, RUSC1, AHCY, EOLA2, BCAT2, STRA13, TARBP2, VPS28, GLTPD2,
SNRPB, MECR, TMEM54, H2AX, LRRC46, PEMT, LRWD1, GPKOW, NOSIP, IKBKG, GALNS, WASHC1, PDXP, ABHD12, MLF2, UBA1, TMEM177, SMYD5, TAF6, WDR18, FASTK, CDK3, PXMP2, MZT2B, LSM4,
SLC27A4, HINT2, CCDC106, NME2, RABL6, C19orf33, DHX34, KIFC2, PTPA, DYNC2I2, HGH1, KLHDC4, SNX8, MTG1, MAPK11, CAPNS1, TMEM222, SPATA2L, NAT14, TSPAN17, SMPD2, CLPP, CYBA, C1QTNF12, CYC1,
RECQL4, TMEM86B, SNORC, EXOSC5, ZNF511, ITPA, COX8A, PPP1CA, ENKD1, PDF, RP11-81A22.5, NDUFS3, PHB1, SIRT7, ECI1, PRELID1, SPSB2, ATAD3A, PPP1R35, C6orf136, MDH2, NRG2, CLUH, NOL12, MOSPD3,
DCTPP1, TBCB, MSRB1, PIERCE1, CPTP, FAHD2CP, BRME1, TAF6L, ANTKMT, RAC3, MIF, GCAT, PSMC5, ZNF593, CLDND2, IDH3G, STK32C, PRR7, PQBP1, FBXO17, CIB2, SLC25A1, GFER, TK1, ATP5MC1P4
